thiosulfate-cyanide sulfurtransferase activity
Xenopus tropicalis, Gene Ontology annotations

Catalysis of the reaction: thiosulfate + hydrogen cyanide = thiocyanate + sulfite + 2 H+.

Identifier: GO:0004792
Parent terms: is a sulfurtransferase activity
Aspect: molecular function
Evidence codes: IBA biological aspect of ancestor; IEA electronic annotation

Genes annotated directly (3):
- tst (thiosulfate sulfurtransferase): enables, IEA
- mpst (mercaptopyruvate sulfurtransferase): enables, IEA
- mocs3 (molybdenum cofactor synthesis 3): enables, IBA
